sensory perception of touch
Bos taurus, Gene Ontology annotations

The series of events required for an organism to receive a touch stimulus, convert it to a molecular signal, and recognize and characterize the signal. This is a neurological process. The perception of touch in animals is mediated by mechanoreceptors in the skin and mucous membranes and is the sense by which contact with objects gives evidence as to certain of their qualities. Different types of touch can be perceived (for example, light, coarse, pressure and tickling) and the stimulus may be external or internal (e.g. the feeling of a full stomach).

Identifier: GO:0050975
Synonyms: perception of touch; tactile sense; taction; tactition
Parent terms: is a sensory perception of mechanical stimulus
Child terms with annotated genes: detection of mechanical stimulus involved in sensory perception of touch (1)
Aspect: biological process
Evidence codes: ISS sequence or structural similarity

Genes annotated directly (1):
- RAB3A (RAB3A, member RAS oncogene family): involved in, ISS

Further genes annotated to more specific terms (1):
TMEM87A
